Organism: Candida albicans SC5314
Source: Gene Ontology annotations
Aspect: molecular function
Evidence codes: IBA biological aspect of ancestor; IEA electronic annotation

Genes annotated directly (3):
- CDC47 (DNA replication licensing factor MCM7): contributes to, IEA
- MCM6 (MCM DNA helicase complex subunit): contributes to, IEA
- CDC54 (MCM DNA helicase complex subunit): contributes to, IEA

Genes annotated directly: enables, IBA (4):
AGO1, GIS2, RPB7, RRP6

Further genes annotated to more specific terms (15):
CAALFM_C209650WA LSM6 CAALFM_C700250CA PAN3 CAALFM_C101470WA CAALFM_C602690CA LSM7 TIF3 LSM5 MUD2 CAALFM_C103370WA TIF11 PRP24 SNP3 SMX4

GO term: single-stranded RNA binding
Binding to single-stranded RNA.
Identifier: GO:0003727
Synonyms: ssRNA binding
Parent terms: is a RNA binding
Child terms with annotated genes: poly-pyrimidine tract binding (9); RNA strand annealing activity (2); RNA strand-exchange activity (1); poly-purine tract binding (6)
